Organism: Homo sapiens
Source: Harmonizome dataset GO Biological Process Annotations 2015
Set type: biological process

Genes (8):
BBOF1, BBS5, DNAAF1, DNAAF11, DNAAF3, E2F4, MCIDAS, ZMYND10

Set: motile cilium assembly
The assembly of a motile cilium, a cilium that contains a regular longitudinal array of axonemal microtubules. In vertebrates, motile cilia are usually formed around a 9 + 2 microtubule core structure. Motile cilia are often found in tissues where propagation of fluid is necessary for proper organ development or function. (Gene Ontology, GO_0044458)
Link: http://amigo.geneontology.org/amigo/term/GO:0044458
